# Fibroblasts, Multiple tissues

Organism: Mus musculus
Source: singleCellBase
Tissue: Multiple tissues

Markers, PMID 32059779 (1):
- Col1a1 (collagen, type I, alpha 1)

Papers: Single-Cell Transcriptome Atlas of Murine Endothelial cellss
